MP:0002790 decreased circulating follicle stimulating hormone level
Mus musculus, Enrichr library MGI Mammalian Phenotype 2017

Set type: genes associated with a phenotype

Genes (22):
Ar Cdk4 Cga Foxn1 Gnrh1 Gnrhr Inha Jund Kiss1 Kiss1r Lep Lhcgr Lin28a Nhlh2 Nos1 Npepps Ntrk2 Prop1 Sirt1 Tac2 Tacr3 Vip
